# regulation of photosynthesis

Organism: Arabidopsis thaliana
Source: Gene Ontology annotations
Aspect: biological process
Evidence codes: IBA biological aspect of ancestor; IEA electronic annotation; IGI genetic interaction; IMP mutant phenotype

Any process that modulates the frequency, rate or extent of photosynthesis.

Genes annotated directly (11):
- ACDO1 (Protein kinase superfamily protein): involved in, IMP PMID:24267661
- ACHT1 (atypical CYS HIS rich thioredoxin 1): acts upstream of or within, IMP PMID:22570442
- AGY1 (Albino or Glassy Yellow 1): acts upstream of or within, IMP PMID:20194926
- CSK (chloroplast sensor kinase): involved in, IMP PMID:22039472; IBA
- FUM2 (FUMARASE 2): acts upstream of or within, IMP PMID:27440755
- GPT2 (glucose-6-phosphate/phosphate translocator 2): acts upstream of or within, IMP PMID:19939944
- KEA1 (K+ efflux antiporter 1): acts upstream of or within, IGI with KEA2, KEA3 PMID:24794527; IMP PMID:35193734 | involved in, IBA; IEA
- KEA2 (K+ efflux antiporter 2): acts upstream of or within, IGI with KEA1, KEA3 PMID:24794527; IMP PMID:35193734 | involved in, IBA; IEA
- KEA3 (K+ efflux antiporter 3): acts upstream of or within, IGI with KEA1, KEA2 PMID:24794527 | involved in, IBA
- OVA6 (Class II aaRS and biotin synthetases superfamily protein): acts upstream of or within, IMP PMID:16517761
- RFC3: acts upstream of or within, IMP PMID:29367414

Further genes annotated to more specific terms (38):
STN7, CGR3, PSAG, SIGA, STN8, PSBO2, AT1G71500, VAR1, psbZ, AT3G18680, AT4G37230, PDIL1-2, CLC-E, ABI2, FAD5, PSBW, DGD1, CP12-3, PSBO1, CYP38, CP12-1, FIB, PSBY, AT3G49720, AT2G45870,
VAR2, PIF3, AT3G61320, TAP38, PHYLLO, CP12-2, DEG7, HDA15, HDA14, AT5G08720, BBX21, FAD6, NSI

Identifier: GO:0010109
Parent terms: is a regulation of metabolic process
Regulates: regulates photosynthesis
Child terms with annotated genes: regulation of photosynthesis, dark reaction (3); regulation of photosynthesis, light reaction (30); photosystem stoichiometry adjustment (3); negative regulation of photosynthesis (14); positive regulation of photosynthesis (4)
